Organism: Homo sapiens
Source: Harmonizome dataset GO Biological Process Annotations 2023
Set type: biological process
Association: gene-biological process associations from curated gene annotations
Measurement: association by literature curation

Genes (29):
- AIF1 (allograft inflammatory factor 1)
- CXCR4 (C-X-C motif chemokine receptor 4)
- EFNB2 (ephrin B2)
- YTHDF1 (YTH N6-methyladenosine RNA binding protein F1)
- CCL26 (C-C motif chemokine ligand 26)
- USP14 (ubiquitin specific peptidase 14)
- THBS1 (thrombospondin 1)
- PDGFRB (platelet derived growth factor receptor beta)
- STX3 (syntaxin 3)
- STX4 (syntaxin 4)
- PDGFRA (platelet derived growth factor receptor alpha)
- CCL19 (C-C motif chemokine ligand 19)
- TREM2 (triggering receptor expressed on myeloid cells 2)
- PDGFB (platelet derived growth factor subunit B)
- MYCBP2 (MYC binding protein 2)
- NOVA2 (NOVA alternative splicing regulator 2)
- PTPN2 (protein tyrosine phosphatase non-receptor type 2)
- P2RY12 (purinergic receptor P2Y12)
- CYRIB (CYFIP related Rac1 interactor B)
- ADGRA2 (adhesion G protein-coupled receptor A2)
- RARRES2 (retinoic acid receptor responder 2)
- ELANE (elastase, neutrophil expressed)
- GPR183 (G protein-coupled receptor 183)
- DUSP3 (dual specificity phosphatase 3)
- P2RX4 (purinergic receptor P2X 4)
- CCL21 (C-C motif chemokine ligand 21)
- TGFB1 (transforming growth factor beta 1)
- F2RL1 (F2R like trypsin receptor 1)
- PPM1F (protein phosphatase, Mg2+/Mn2+ dependent 1F)

Set: regulation of chemotaxis
Any process that modulates the frequency, rate or extent of the directed movement of a motile cell or organism in response to a specific chemical concentration gradient. (Gene Ontology, GO_0050920)
Link: http://amigo.geneontology.org/amigo/term/GO_0050920
